Organism: Drosophila melanogaster
Source: Alliance of Genome Resources disease annotations
Evidence codes: IEA electronic annotation

Associated genes (1):
- Sox100B (Sox100B): implicated via orthology, IEA based on SOX10 (Hsa), Sox10 (Mmu)

Disease: Waardenburg syndrome type 4C
A Waardenburg syndrome characterized by pigmentary abnormalities of the hair, skin, and eyes, congenital sensorineural hearing loss, and Hirschsprung disease that has material basis in heterozygous mutation in the SOX10 gene on chromosome 22q13.
Identifier: DOID:0110955
Synonyms: Waardenburg syndrome type IVC; WAARDENBURG SYNDROME WITH HIRSCHSPRUNG DISEASE, TYPE 4C; Waardenburg Syndrome With Hirschsprung Disease, Type 4c Waardenburg Syndrome, Type Ivc; WS4C
Parent terms: is a Waardenburg Syndrome Type 4
